# protein K27-linked ubiquitination

Organism: Xenopus tropicalis
Source: Gene Ontology annotations
Aspect: biological process
Evidence codes: ISS sequence or structural similarity

A protein ubiquitination process in which a polymer of ubiquitin, formed by linkages between lysine residues at position 27 of the ubiquitin monomers, is added to a protein.

Genes annotated directly (1):
- rnf126 (ring finger protein 126): acts upstream of or within, ISS

Identifier: GO:0044314
Synonyms: protein K27-linked polyubiquitination
Parent terms: is a protein polyubiquitination
